Organism: Homo sapiens
Source: Harmonizome dataset DISEASES Text-mining Gene-Disease Association Evidence Scores
Set type: disease
Association: gene-disease associations from automated text-mining of biomedical literature
Measurement: association by text-mining

Genes (151):
IKBKG, G6PD, INSR, INS, FGFR3, UGT1A1, PKM, UGT1A6, AGPAT2, BSCL2, FGFR2, SHBG, UGGT1, BPNT1, LMNA, PDLIM1, IGF1, SLC35A2, NR1I3, ALB, ALMS1, LEP, CAVIN1, TAAR8, ABO,
GZMH, UGT1A3, NPC1, PKLR, UGT1A10, UGT1A8, UGT1A5, UGT1A4, BLVRA, UGT1A7, UGT1A9, ACP1, UTP4, GCG, ZMPSTE24, BLVRB, TYR, SULT2A1, SMOC1, BLOC1S6, CDC16, FOXD3, TBC1D4, NOC2L, MC4R,
AMPD2, SLC25A13, IGFBP3, POMC, GUSB, GAD2, PMF1, ATL2, PTPRN, ADAMTS13, RHD, IGFBP1, HMX2, FOXG1, HCCS, CYP21A2, STRA6, JAG1, IGF1R, RXRA, AFP, GLS2, IL10RB, FGFR1, CAV1,
LMNB2, CSN1S1, OSM, GNRH1, IL20RA, LAX1, OLIG1, HAL, GSR, DECR1, CYP19A1, GDF6, IL22RA1, ATF3, SIX6, UST, IGBP1, DCT, BCOR, PREB, CRAT, CFAP74, COG2, IL10RA, MC1R,
EMD, TADA1, SLC30A10, VSX2, PRL, CNBP, CD68, FTL, FTH1, HESX1, HPGDS, PTPRN2, SLCO1B1, COL7A1, CYP2B6, HMOX1, COL17A1, KRT14, GREM2, GPX5, SLC7A11, GPX4, BTC, GPX1, OXTR,
H2BC26, H2BC18, ETV3, H2BC9, H2BC5, H2BC1, KLHL27, IRS1, IRS2, H2BC7, H2BC4, STAT1, APEH, DNAJB1, OLIG2, FGF1, NONO, ADA, GSTT4, GSTT1, HNF1A, GALT, HPS1, ABCC4, UBE2K,
HSF4

Set: pigmentation disease
